Gene list: PMC2912210__F1
Species: Homo sapiens
Database: Harmonizome dataset PFOCR Pathway Figure Associations 2023
Description: Targeting the mitogen-activated protein kinase pathway: physiological feedback and drug response (Pathway Figure Optical Character Recognition, )
Study: PMC2912210
Link: https://pfocr.wikipathways.org/figures/PMC2912210__F1.html
Set type: pathway

Genes (8):
MYC, BRAF, EGFR, ARAF, GRB2, ELK1, FOS, NF1
